TNF alpha Signaling Pathway
Homo sapiens, miEAA, miRPathDB WikiPathways mature

microRNAs (80):
hsa-miR-3178 hsa-miR-7107-3p hsa-miR-451a hsa-miR-6892-5p hsa-miR-433-3p hsa-miR-7-5p hsa-miR-1268a hsa-miR-200c-3p hsa-miR-497-5p hsa-miR-126-3p hsa-miR-29a-3p hsa-miR-452-5p hsa-miR-4732-3p hsa-miR-495-3p hsa-miR-195-5p hsa-miR-378a-3p hsa-miR-181a-5p hsa-miR-96-3p hsa-miR-193a-3p hsa-miR-206 hsa-miR-200b-3p hsa-miR-646 hsa-miR-582-5p hsa-miR-425-5p hsa-miR-214-3p
hsa-miR-585-3p hsa-miR-138-5p hsa-miR-188-5p hsa-let-7a-5p hsa-miR-203a-3p hsa-miR-708-5p hsa-miR-7152-3p hsa-miR-520g-5p hsa-miR-4632-3p hsa-miR-4261 hsa-miR-155-5p hsa-miR-216b-5p hsa-miR-98-5p hsa-miR-1251-5p hsa-miR-23b-3p hsa-miR-34a-5p hsa-miR-365a-3p hsa-miR-19a-3p hsa-miR-184 hsa-miR-139-5p hsa-miR-1178-5p hsa-miR-3690 hsa-miR-550a-3p hsa-miR-16-5p hsa-miR-5000-5p
hsa-miR-4732-5p hsa-miR-199a-5p hsa-miR-6753-3p hsa-miR-9-3p hsa-miR-15a-5p hsa-miR-625-3p hsa-miR-4524a-5p hsa-miR-2054 hsa-miR-4689 hsa-miR-1268b hsa-miR-888-5p hsa-miR-892b hsa-miR-6770-3p hsa-miR-143-3p hsa-miR-125a-5p hsa-miR-4660 hsa-miR-125b-5p hsa-miR-3686 hsa-miR-4524b-5p hsa-miR-4480 hsa-miR-6853-5p hsa-miR-15b-5p hsa-miR-4703-3p hsa-miR-3927-5p hsa-miR-22-3p
hsa-miR-543 hsa-miR-224-5p hsa-miR-145-5p hsa-miR-146a-5p hsa-miR-4328
